positive regulation of chemokine (C-C motif) ligand 1 production
Rattus norvegicus, Gene Ontology annotations

Any process that activates or increases the frequency, rate, or extent of production of chemokine (C-C motif) ligand 1.

Identifier: GO:0071654
Synonyms: positive regulation of CCL1 production; positive regulation of T cell activation 3 production; positive regulation of TCA-3 production
Parent terms: is a positive regulation of chemokine production; is a regulation of chemokine (C-C motif) ligand 1 production
Regulates: positively regulates chemokine (C-C motif) ligand 1 production
Aspect: biological process
Evidence codes: ISO sequence orthology

Genes annotated directly (1):
- Tslp (thymic stromal lymphopoietin): involved in, ISO
